schizoaffective disorder
Danio rerio, Alliance of Genome Resources disease annotations

A psychotic disorder that is characterized by recurring episodes of mood fluctuations and a loss of contact with reality.

Identifier: DOID:5418
Synonyms: schizoaffective disorders
Parent terms: is a psychotic disorder; is a Psychotic Affective Disorders
Evidence codes: IEA electronic annotation

Associated genes (2):
- gria1a (glutamate ionotropic receptor AMPA type subunit 1a): implicated via orthology, IEA based on Gria1 (Mmu)
- gria1b (glutamate ionotropic receptor AMPA type subunit 1b): implicated via orthology, IEA based on Gria1 (Mmu)
